CISD3 (Homo sapiens): relations recorded in curated interaction databases

CISD3 interacts with ABCA6 (BioGRID) [PMID 33961781]; ABHD10 (BioGRID) [PMID 27499296]; ADAM33 (IntAct/BioGRID) [PMID 28514442, 33961781]; AFG3L2 (BioGRID) [PMID 27499296]; ANO7 (BioGRID) [PMID 32176628]; ATP5F1C (BioGRID) [PMID 27499296]; ATP5F1E (BioGRID) [PMID 27499296]; ATP5PB (BioGRID) [PMID 27499296]; ATP5PD (BioGRID) [PMID 27499296]; ATP5PF (BioGRID) [PMID 27499296]; ATP5PO (BioGRID) [PMID 27499296]; BCKDHA (BioGRID) [PMID 27499296]; C1QBP (BioGRID) [PMID 27499296]; CACNG5 (IntAct/BioGRID) [PMID 28514442, 33961781]; CHCHD2 (BioGRID) [PMID 27499296]; CHCHD4 (BioGRID) [PMID 27499296, 33961781]; CLPB (BioGRID) [PMID 27499296]; CLPX (BioGRID) [PMID 27499296]; COASY (BioGRID) [PMID 27499296]; COX5A (BioGRID) [PMID 27499296]; COX6A1 (BioGRID) [PMID 27499296]; COX6C (BioGRID) [PMID 27499296]; COX7A2 (BioGRID) [PMID 27499296]; DHCR24 (BioGRID) [PMID 27499296]; DHX30 (BioGRID) [PMID 27499296].
CISD3 interacts with DLAT (BioGRID) [PMID 27499296]; ECH1 (BioGRID) [PMID 27499296]; ERAL1 (BioGRID) [PMID 27499296]; ESR2 (BioGRID) [PMID 29509190]; GLRX5 (BioGRID) [PMID 27499296]; GLS (BioGRID) [PMID 27499296]; GRSF1 (BioGRID) [PMID 27499296]; GSTK1 (BioGRID) [PMID 27499296]; HAVCR2 (IntAct/BioGRID) [PMID 28514442, 33961781]; HNRNPL (BioGRID) [PMID 28611215]; IDE (BioGRID) [PMID 27499296]; IGF1R (IntAct/BioGRID) [PMID 35384245]; LRFN4 (IntAct/BioGRID) [PMID 28514442, 33961781]; MAVS (BioGRID) [PMID 27499296]; MIPEP (BioGRID) [PMID 27499296]; MMADHC (BioGRID) [PMID 27499296]; MRPL22 (BioGRID) [PMID 27499296]; MRPS10 (BioGRID) [PMID 27499296]; MRPS33 (BioGRID) [PMID 27499296]; MTERF3 (BioGRID) [PMID 27499296]; MTX1 (BioGRID) [PMID 27499296]; MYC (BioGRID) [PMID 35013218]; MYCN (BioGRID) [PMID 35013218]; NCAPD3 (IntAct/BioGRID) [PMID 26496610]; NDUFA2 (BioGRID) [PMID 27499296].
CISD3 interacts with NDUFA5 (BioGRID) [PMID 27499296]; NDUFA8 (BioGRID) [PMID 27499296]; NDUFC2 (BioGRID) [PMID 27499296]; NDUFS1 (BioGRID) [PMID 27499296]; NDUFS2 (BioGRID) [PMID 27499296]; NDUFS3 (BioGRID) [PMID 27499296]; NIPSNAP1 (BioGRID) [PMID 27499296]; NRDC (BioGRID) [PMID 27499296]; NT5DC2 (BioGRID) [PMID 27499296]; PITRM1 (BioGRID) [PMID 27499296]; PMPCA (BioGRID) [PMID 27499296]; PMPCB (BioGRID) [PMID 27499296]; POLDIP2 (BioGRID) [PMID 27499296]; POLRMT (BioGRID) [PMID 27499296]; PRKAG3 (BioGRID) [PMID 31900314]; S100B (BioGRID) [PMID 33961781]; SARS2 (BioGRID) [PMID 27499296]; SCO1 (BioGRID) [PMID 27499296]; SCO2 (BioGRID) [PMID 27499296]; SLC16A1 (BioGRID) [PMID 27499296]; SLC25A1 (BioGRID) [PMID 27499296]; SMOC1 (IntAct/BioGRID) [PMID 28514442]; SPART (BioGRID) [PMID 27499296]; STOML2 (BioGRID) [PMID 27499296]; TARS2 (BioGRID) [PMID 27499296].
CISD3 interacts with TBRG4 (BioGRID) [PMID 27499296]; TIMM44 (BioGRID) [PMID 27499296]; TIMM50 (BioGRID) [PMID 27499296]; TOMM5 (BioGRID) [PMID 27499296]; TRMT10C (BioGRID) [PMID 27499296]; UQCRB (BioGRID) [PMID 27499296]; UQCRC2 (BioGRID) [PMID 27499296]; UQCRFS1 (BioGRID) [PMID 27499296]; YARS2 (BioGRID) [PMID 27499296]; ZRANB1 (BioGRID) [PMID 35944360].